# mmu-miR-709

Organism: Mus musculus
Source: Enrichr library miRTarBase 2017
Set type: experimentally supported targets of a microRNA
Resource: http://mirtarbase.mbc.nctu.edu.tw/

Genes (248):
Abcc9, Acer1, Aco1, Acot2, Adat1, Afap1, Agl, Airim, Ajuba, Akap8, Akt1, Apod, Apold1, Arhgap19, Atf1, Azi2, B4galnt2, Bach2, Birc5, Bloc1s3, Bpnt1, Btn2a2, C12ORF65, C1ORF189, C5ar2,
C8ORF44-SGK3, Ca5b, Ca8, Cbfa2t2, Cbln3, Ccdc116, Ccdc127, Ccdc157, Cd2bp2, Cd93, Cdan1, Cdk7, Cdnf, Cdr2l, Cds2, Cep72, Chml, Cnnm3, Col8a1, Commd8, Ctcfl, Cwc25, Cyb5d2, Ddhd2, Dennd2c,
Dffb, Dhx37, Dis3l, Dnajc18, Dnase2a, Dpy19l1, Dqx1, Dync1li1, Dync1li2, Dynll1, Dzip1l, Efr3b, Egr2, Eif2b1, Elovl7, Eno2, Epb42, Ercc6, Espnl, Exoc8, Exosc4, Fadd, Fam219b, Fbxo30, Fbxo43,
Fitm2, Fnip2, Gal3st3, Galntl6, Gata5, Gdpgp1, Gga2, Ggcx, Git2, Gk5, Gls, Glt8d1, Gngt1, Gnl3l, Gpr157, Gsk3b, Helb, Hmgb2, Hnrnpc, Homer2, Hsd17b7, Ift56, Il17rd, Inpp5e, Isg20l2,
Itgb6, Iws1, Jun, Kalrn, Kcnk6, KIAA1551, Kif15, Sco1, Knop1, Ldlrad2, Limd2, Lrrc58, Luc7l2, Man2a2, Mapre1, Mbd4, Mcm5, Mdc1, Med18, Mga, Mmachc, Mrpl35, Mrpl40, Mrps24, Mrtfb,
Mtcl2, Mzt1, Ncf2, Neu3, Nkiras1, Nmrk2, Noc4l, Nol10, Myc, Nop16, Npas3, Npat, Nploc4, Nrcam, Nucleolin, Osbpl8, Ostf1, Oxsm, Parp3, Pctp, Pde4c, Pdxk, Pfas, Pin1, Plin3,
Pnpla3, Poglut3, Polr1b, Polr3gl, Ppm1k, Prdm9, Psmb11, Ptk6, Ptpn7, Ptprb, Pttg1, Tns1, Rab39a, Rac2, Ranbp3l, Rasl12, Rbfox2, Rbm11, Rbm34, Rbms2, Rcor3, Rheb, Rhoh, Rigi, Rmi2,
Rnd1, Ro60, Rrp1b, Scn2b, Sema4b, Senp5, Sf3a1, Sfxn2, Sgms2, Shisa7, Siral2, Slc11a2, Slc15a1, Slc25a42, Slc25a51, Slc28a3, Slc2a4, SLC35E2B, Slc3a2, Smad9, Smco1, Smim7, Sms, Smtnl2, Sox2,
Spib, Sppl2a, Stat1, Ston2, Stx17, Stxbp5l, Supt7l, Svopl, Syt12, Syt15, Tapbp, Tbl1xr1, Tbx20, Tceanc, Thap2, Tigd3, Tle2, Tln2, Tmem44, Tmx4, TNFRSF10A, Trim36, Trmt10a, Trub1, Tspan13,
Tspan31, Ttc19, Ttc23, Ttll1, Tubb4a, Ucp2, Vamp3, Wdr25, Wdr89, Xkr8, Zbtb8b, Zdhhc3, Zfp365, Zfp382, Zfp830, Zmat3, ZNF23, ZNF3, ZNF444, ZNF446, ZNF558, ZNF778, ZNF780B
